Organism: Homo sapiens
Source: Probes & Drugs

Targets (36):
- NR1I3 (nuclear receptor subfamily 1 group I member 3): biochemical pActivity 5.6; cellular pActivity 5.52
- SLC47A2 (solute carrier family 47 member 2): cellular pActivity 4.7
- ESR1 (estrogen receptor 1): agonist; biochemical pActivity 8.7; cellular pActivity 9.52; drug target
- SLC6A3 (solute carrier family 6 member 3): biochemical pActivity 5.82; cellular pActivity 6.3
- SLC6A4 (solute carrier family 6 member 4): biochemical pActivity 6.31; cellular pActivity 7.4
- PDE4A (phosphodiesterase 4A): biochemical pActivity 4.7
- AR (androgen receptor): biochemical pActivity 7.05
- PDE4D (phosphodiesterase 4D): biochemical pActivity 4.8
- ADORA3 (adenosine A3 receptor): biochemical pActivity 4.87; cellular pActivity 4.61
- ESR2 (estrogen receptor 2): agonist; biochemical pActivity 8.09; cellular pActivity 9.8
- SLC47A1 (solute carrier family 47 member 1): cellular pActivity 4.68
- ABCB11 (ATP binding cassette subfamily B member 11): biochemical pActivity 4.42; cellular pActivity 4.85
- SHBG (sex hormone binding globulin): biochemical pActivity 6.81
- CYP2B1: biochemical pActivity 4.96
- TBXA2R (thromboxane A2 receptor): biochemical pActivity 4.82
- HTR1A (5-hydroxytryptamine receptor 1A): cellular pActivity 5.24
- HTR2B (5-hydroxytryptamine receptor 2B): cellular pActivity 4.75
- SULT1A1 (sulfotransferase family 1A member 1): biochemical pActivity 7.83; cellular pActivity 7.7
- ADRB3 (adrenoceptor beta 3): biochemical pActivity 4.45
- PDE3A (phosphodiesterase 3A): biochemical pActivity 4.8
- SLC22A2 (solute carrier family 22 member 2): cellular pActivity 5.66
- OPRK1 (opioid receptor kappa 1): cellular pActivity 4.79
- NR3C1 (nuclear receptor subfamily 3 group C member 1): biochemical pActivity 6.92; cellular pActivity 5.94
- CYP2B6 (cytochrome P450 family 2 subfamily B member 6): biochemical pActivity 6.07
- PTGS1 (prostaglandin-endoperoxide synthase 1): biochemical pActivity 4.61
- PGR (progesterone receptor): biochemical pActivity 6.42
- ALOX15 (arachidonate 15-lipoxygenase): biochemical pActivity 5.25
- NR1I2 (nuclear receptor subfamily 1 group I member 2): agonist; biochemical pActivity 5.11
- AOX1 (aldehyde oxidase 1): biochemical pActivity 6.3
- OPRM1 (opioid receptor mu 1): biochemical pActivity 4.69; cellular pActivity 4.77
- SLC6A2 (solute carrier family 6 member 2): biochemical pActivity 5.78; cellular pActivity 6.02
- HTR4 (5-hydroxytryptamine receptor 4): biochemical pActivity 5.49
- ADORA2A (adenosine A2a receptor): cellular pActivity 4.8
- CYP3A4 (cytochrome P450 family 3 subfamily A member 4): biochemical pActivity 4.75
- SLC36A1 (solute carrier family 36 member 1): inhibitor; biochemical pActivity 4.45
- UGT1A1 (UDP glucuronosyltransferase family 1 member A1): cellular pActivity 4.52

Compound: ethinylestradiol
